Phenotype: larval ventral VUM motor neuron of abdominal 5 neuromere
Species: Drosophila melanogaster
Database: FlyBase phenotype annotations (phenotypic class, or the anatomical structure affected)
Description: Larval ventral VUM motor neuron with its soma in the abdominal 5 neuromere. It forms type II synapses to a muscle cell of abdominal 5 ventral oblique muscle 4 and a muscle cell of abdominal 5 ventral oblique muscle 6 and a muscle cell of abdominal 5 ventral oblique muscle 5 and a muscle cell of abdominal 5 ventral longitudinal muscle 1 and a muscle cell of abdominal 5 ventral oblique muscle 2 and a muscle cell of abdominal 5 ventral longitudinal muscle 2 and a muscle cell of abdominal 5 ventral oblique muscle 1.
Identifier: FBbt:00002252
Synonyms: A5 MNSNb/d-II; A5 ventral VUM MN; abdominal 5 MNSNb/d-II; abdominal 5 ventral VUM MN; abdominal 5 ventral VUM motor neuron; abdominal 5 VUM2 neuron
Parent terms: is a larval abdominal 5 neuron; is a larval A1-7-innervating ventral VUM motor neuron

Genes whose perturbation gives this phenotype (3):
- oc (ocelliless): oc<9> PMID:1997208
- sim (single-minded): sim<2> PMID:1997208
- sli (slit): sli<2> PMID:1997208
